Hypoplasia of corpus callosum
Homo sapiens, Enrichr library DisGeNET

Set type: genes associated with a disease
Resource: https://www.disgenet.org

Genes (186):
AAR2, ACO2, AHDC1, AKT3, ALDH6A1, ALX4, AMPD2, ANKRD11, AP4B1, AP4M1, AP5Z1, ARFGEF2, ARHGAP31, ARID1B, ARNT2, ASNS, ASPM, ASRGL1, ASXL1, ATP6AP2, C12orf57, C2CD3, CARS2, CCDC174, CCDC88A,
CEP290, CHMP1A, CLP1, COG2, CRPPA, CSPP1, CTNNB1, CYP2U1, DAG1, DARS1, DCHS1, DDHD2, DHCR7, DIAPH1, DNAH7, DOCK7, EARS2, EFNB1, EIF2S3, ELP4, EMC1, ENOPH1, ERMARD, EXOSC8, FA2H,
FAT4, FBXL4, FGFR1, FGFR3, FKRP, FKTN, FLCN, FOXG1, GABRB1, GBA2, GFM1, GLRX5, GLUL, GNAO1, GPSM2, GRM7, HERC2, HSD17B4, HTRA2, IBA57, IER3IP1, IFT122, IFT52, KATNB1, KCNT1,
KIF2A, KIF5B, KIF5C, KIFBP, KLHL7, L1CAM, LARGE1, LIN7A, LONP1, LYRM7, MAGED2, MAP2K2, MAPRE2, MBTPS2, MDH2, MED25, MEF2C, MFSD2A, MOCS1, MOCS2, MOGS, MRPS22, NEXMIF, NFIA, NSD1,
NT5C2, OPHN1, OTUD6B, PAFAH1B1, PAX6, PCLO, PIGA, PIGG, PIGO, PIK3R2, PNKP, POGZ, POLR1C, POLR3A, POLR3B, POMT1, POMT2, PPP2R1A, PSAP, PYCR2, QARS, RAB18, RAB3GAP1, RAB3GAP2, RARS1,
RERE, RMND1, RNASEH2C, RPS6KC1, SEPSECS, SETBP1, SFXN1, SIN3A, SIX6, SLC1A2, SLC1A4, SLC35A2, SLC6A8, SMARCE1, SMG9, SNIP1, SON, SOX2, SPG11, SPG16, SPTAN1, STAMBP, STXBP1, SYNJ1, TAF2,
TARS2, TBC1D20, TBCD, TBCE, TBCK, TCF4, TECPR2, TMCO1, TMEM47, TMTC3, TOE1, TRAPPC9, TREM2, TSEN2, TUBA1A, TUBB2A, TUBB2B, TUBB3, TYROBP, UBA5, VPS11, VPS53, VWA3B, WDR45, WDR62,
WDR73, WDR81, WT1, YWHAE, ZBTB20, ZEB2, ZFYVE26, ZNF148, ZNF592, ZNHIT3, ZSWIM6
